# Acute Kidney Failure

Organism: Homo sapiens
Source: miEAA, HMDD precursor

microRNAs (21):
- hsa-mir-1224
- hsa-mir-449a
- hsa-mir-210
- hsa-mir-217
- hsa-mir-146b
- hsa-mir-200a
- hsa-mir-34a
- hsa-mir-107
- hsa-mir-494
- hsa-mir-145
- hsa-mir-200b
- hsa-mir-182
- hsa-mir-21
- hsa-mir-216a
- hsa-mir-126
- hsa-mir-204
- hsa-mir-500a
- hsa-mir-192
- hsa-mir-214
- hsa-mir-200c
- hsa-mir-216b
